Organism: Homo sapiens
Source: Probes & Drugs

Targets (13):
- CASP3 (caspase 3): biochemical pActivity 4.54
- HPGD (15-hydroxyprostaglandin dehydrogenase): biochemical pActivity 4.75
- LEF: biochemical pActivity 4.8
- LMNA (lamin A/C): biochemical pActivity 8.0
- MAPT (microtubule associated protein tau): biochemical pActivity 4.6
- NPC1 (NPC intracellular cholesterol transporter 1): biochemical pActivity 5.65
- RAB9A (RAB9A, member RAS oncogene family): biochemical pActivity 5.65
- RORC (RAR related orphan receptor C): biochemical pActivity 6.6
- SENP6 (SUMO specific peptidase 6): biochemical pActivity 4.93
- SENP7 (SUMO specific peptidase 7): biochemical pActivity 5.12
- SENP8 (SUMO peptidase family member, NEDD8 specific): biochemical pActivity 4.21
- SMN1 (survival of motor neuron 1, telomeric): biochemical pActivity 5.0
- TSHR (thyroid stimulating hormone receptor): biochemical pActivity 4.7

Compound: PD227961
